microRNA set: FIBIN
Species: Homo sapiens
Database: miEAA, miRTarBase mature

microRNAs (7):
hsa-miR-3188, hsa-miR-3606-3p, hsa-miR-526b-5p, hsa-miR-513c-3p, hsa-miR-513a-3p, hsa-miR-3119, hsa-miR-578
